Gene list: lipase inhibitor activity
Species: Homo sapiens
Database: Harmonizome dataset GO Molecular Function Annotations
Description: Stops, prevents or reduces the activity of a lipase, an enzyme that catalyzes of the hydrolysis of a lipid. (Gene Ontology, GO_0055102)
Link: http://amigo.geneontology.org/amigo/term/GO:0055102
Set type: molecular function
Association: gene-molecular function associations from curated gene annotations
Measurement: association by literature curation

Genes (17):
ANXA2, PDC, ANXA3, SCGB1A1, APOA2, ANXA4, SNCA, ANXA1, SNCB, APOC1, APOC3, APOC2, ANGPTL3, FAF2, APOA1, PINLYP, ANXA5
